Organism: Homo sapiens
Source: GenCC gene-disease validity submissions

Genes (1):
- HSD17B3 (hydroxysteroid 17-beta dehydrogenase 3): definitive (autosomal recessive, Ambry Genetics); strong (autosomal recessive, Labcorp Genetics (formerly Invitae)) PMID:8075637 PMID:8626842; supportive (autosomal recessive, Orphanet); strong (autosomal recessive, PanelApp Australia) PMID:8550739 PMID:11158067

Disease: 46,XY disorder of sex development due to 17-beta-hydroxysteroid dehydrogenase 3 deficiency
Identifier: MONDO:0009916
